AS9
Caenorhabditis elegans, Alliance of Genome Resources curated wild-type expression

Ventral cord motor neuron, innervates dorsal muscles, no ventral counterpart

Identifier: WBbt:0003907
Parent terms: is a ventral cord neuron; is a AS neuron

Genes expressed here (30):
- ace-2 (Carboxylic ester hydrolase): (Nematoda Life Stage, in situ reporter) PMID:26705699
- ceh-100 (Homeobox domain-containing protein): (L4 larva Ce, expression assay) PMID:32814896
- ceh-18 (Homeobox protein ceh-18;POU domain protein): (L4 larva Ce, in situ reporter) PMID:32814896
- ceh-20 (Homeobox protein ceh-20): (L4 larva Ce, expression assay) PMID:32814896
- ceh-21 (Homeobox protein ceh-21): (L4 larva Ce, in situ reporter) PMID:32814896
- ceh-30 (Homeobox protein ceh-30): (L4 larva Ce, in situ reporter) PMID:32814896
- ceh-38 (Homeobox protein ceh-38;One cut domain family member): (L4 larva Ce, in situ reporter) PMID:32814896
- ceh-39 (Homeobox protein ceh-39): (L4 larva Ce, in situ reporter) PMID:32814896
- ceh-41 (Homeobox domain-containing protein): (L4 larva Ce, in situ reporter) PMID:32814896
- ceh-44 (Homeobox protein cut-like ceh-44): (L4 larva Ce, expression assay) PMID:32814896
- ceh-48 (One cut domain family member): (L4 larva Ce, in situ reporter) PMID:32814896
- ceh-58 (Homeobox domain-containing protein): (L4 larva Ce, expression assay) PMID:32814896
- ceh-74 (Homeobox domain-containing protein): (L4 larva Ce, in situ reporter) PMID:32814896
- ceh-82 (Homeobox domain-containing protein): (L4 larva Ce, in situ reporter) PMID:32814896
- ceh-88 (Homeobox domain-containing protein): (L4 larva Ce, in situ reporter) PMID:32814896
- ceh-89 (Homeodomain-only protein): (L4 larva Ce, expression assay) PMID:32814896
- cho-1 (High-affinity choline transporter 1): (Nematoda Life Stage, in situ reporter) PMID:26705699
- coq-8 (Atypical kinase coq-8, mitochondrial): (Nematoda Life Stage, in situ reporter) PMID:16412698
- lin-39 (Homeobox protein lin-39): (Nematoda Life Stage, expression assay) PMID:31902393
- lin-41 (Protein lin-41): (Nematoda Life Stage, expression assay) PMID:35622497
- mab-5 (Homeobox protein mab-5): (Nematoda Life Stage, in situ reporter) PMID:35226663; (L4 larva Ce, in situ reporter) PMID:32814896
- nsy-7 (Transcription factor nsy-7): (L4 larva Ce, in situ reporter) PMID:32814896
- unc-17 (Vesicular acetylcholine transporter unc-17): (Nematoda Life Stage, in situ reporter) PMID:26705699
- unc-4 (Homeobox protein unc-4): (L4 larva Ce, expression assay) PMID:32814896
- unc-53 (Adapter protein unc-53;Calponin-homology (CH) domain-containing protein): (Nematoda Life Stage, in situ reporter) PMID:12091307
- unc-55 (Nuclear hormone receptor unc-55): (Nematoda Life Stage, in situ reporter) PMID:23376536
- unc-62 (Homeobox protein unc-62): (L4 larva Ce, in situ reporter) PMID:32814896
- unc-8 (Degenerin unc-8): (Nematoda Life Stage, in situ reporter) PMID:33378642
- zag-1 (Zinc finger E-box-binding homeobox protein zag-1): (L4 larva Ce, in situ reporter) PMID:32814896
- zfh-2 (Zinc Finger and Homeobox;Zinc finger homeobox protein 4;Zinc finger protein): (L4 larva Ce, expression assay) PMID:32814896
